Organism: Homo sapiens
Source: Harmonizome dataset GDSC Cell Line Gene Expression Profiles
Set type: cell line
Association: gene-cell line associations by differential expression of gene across cell lines
Measurement: gene expression by microarray

High expression (95):
- CALML3 (calmodulin like 3)
- RXRA (retinoid X receptor alpha)
- VPS13A (vacuolar protein sorting 13 homolog A)
- ZNF33B (zinc finger protein 33B)
- BMS1 (BMS1 ribosome biogenesis factor)
- TIMM23 (translocase of inner mitochondrial membrane 23)
- NET1 (neuroepithelial cell transforming 1)
- DENR (density regulated re-initiation and release factor)
- WDR47 (WD repeat domain 47)
- BICD2 (BICD cargo adaptor 2)
- NCOA4 (nuclear receptor coactivator 4)
- TP63 (tumor protein p63)
- CRCP (CGRP receptor component)
- CNGB1 (cyclic nucleotide gated channel subunit beta 1)
- FAM120A (family with sequence similarity 120 member A)
- MAP3K4 (mitogen-activated protein kinase kinase kinase 4)
- CSTF2T (cleavage stimulation factor subunit 2 tau variant)
- NIPSNAP2 (nipsnap homolog 2)
- PSPH (phosphoserine phosphatase)
- MMP13 (matrix metallopeptidase 13)
- UBAC1 (UBA domain containing 1)
- MRPS17 (mitochondrial ribosomal protein S17)
- USP14 (ubiquitin specific peptidase 14)
- ARPP19 (cAMP regulated phosphoprotein 19)
- FAM3C (FAM3 metabolism regulating signaling molecule C)
- IGF1R (insulin like growth factor 1 receptor)
- DUSP10 (dual specificity phosphatase 10)
- APRT (adenine phosphoribosyltransferase)
- SERPINB13 (serpin family B member 13)
- SPTLC1 (serine palmitoyltransferase long chain base subunit 1)
- MMP10 (matrix metallopeptidase 10)
- LANCL2 (LanC like glutathione S-transferase 2)
- RASSF9 (Ras association domain family member 9)
- CCT6A (chaperonin containing TCP1 subunit 6A)
- SLK (STE20 like kinase)
- TNNI2 (troponin I2, fast skeletal type)
- PSMD9 (proteasome 26S subunit, non-ATPase 9)
- SLC3A2 (solute carrier family 3 member 2)
- SEC61B (SEC61 translocon subunit beta)
- SGMS1 (sphingomyelin synthase 1)
- DDX31 (DEAD-box helicase 31)
- SNCG (synuclein gamma)
- PHF2 (PHD finger protein 2)
- SLC7A5 (solute carrier family 7 member 5)
- ULK1 (unc-51 like autophagy activating kinase 1)
- ACTL6A (actin like 6A)
- PIGP (phosphatidylinositol glycan anchor biosynthesis class P)
- ACKR3 (atypical chemokine receptor 3)
- CHCHD2 (coiled-coil-helix-coiled-coil-helix domain containing 2)
- WARS2 (tryptophanyl tRNA synthetase 2, mitochondrial)
- NAA30 (N-alpha-acetyltransferase 30, NatC catalytic subunit)
- DUSP9 (dual specificity phosphatase 9)
- TFDP1 (transcription factor Dp-1)
- SMG1 (SMG1 nonsense mediated mRNA decay associated PI3K related kinase)
- WDR77 (WD repeat domain 77)
- MYO1B (myosin IB)
- BAG3 (BAG cochaperone 3)
- FABP4 (fatty acid binding protein 4)
- CES2 (carboxylesterase 2)
- POLR3B (RNA polymerase III subunit B)
- SPRR3 (small proline rich protein 3)
- C5AR1 (complement C5a receptor 1)
- MARCHF8 (membrane associated ring-CH-type finger 8)
- ANKRD26 (ankyrin repeat domain 26)
- FPGT (fucose-1-phosphate guanylyltransferase)
- ITGA6 (integrin subunit alpha 6)
- HSD17B1 (hydroxysteroid 17-beta dehydrogenase 1)
- KLK8 (kallikrein related peptidase 8)
- ABO (ABO, alpha 1-3-N-acetylgalactosaminyltransferase and alpha 1-3-galactosyltransferase)
- PRPS1 (phosphoribosyl pyrophosphate synthetase 1)
- KIF13A (kinesin family member 13A)
- IGSF3 (immunoglobulin superfamily member 3)
- HNRNPF (heterogeneous nuclear ribonucleoprotein F)
- DUSP11 (dual specificity phosphatase 11)
- VANGL1 (VANGL planar cell polarity protein 1)
- AMMECR1 (AMMECR nuclear protein 1)
- NRIP1 (nuclear receptor interacting protein 1)
- KRT5 (keratin 5)
- ARPC3 (actin related protein 2/3 complex subunit 3)
- ARTN (artemin)
- AGL (amylo-alpha-1,6-glucosidase and 4-alpha-glucanotransferase)
- TMC7 (transmembrane channel like 7)
- ABHD3 (abhydrolase domain containing 3, phospholipase)
- CRKL (CRK like proto-oncogene, adaptor protein)
- GCNT1 (glucosaminyl (N-acetyl) transferase 1)
- FUBP3 (far upstream element binding protein 3)
- EGFR (epidermal growth factor receptor)
- NKRF (NFKB repressing factor)
- HOMER1 (homer scaffold protein 1)
- GTF2H3 (general transcription factor IIH subunit 3)
- ZNF117 (zinc finger protein 117)
- FXN (frataxin)
- RNF128 (ring finger protein 128)
- CA2 (carbonic anhydrase 2)
- DSC3 (desmocollin 3)

Low expression (182):
ATP9B, SSR2, NME4, FBXO22, TFCP2, NRCAM, ANKRD12, HOXB5, ART1, CREB5, ADNP2, TMEM62, GSTM5, ACO2, CDH4, SLC4A8, OSBP, FBN1, ABR, CLASRP, SEMA4G, PRPS2, PLPPR2, BNIP1, CEACAM7,
TAF9B, VAMP4, SAP18, SNTG1, ST18, TNMD, PNPLA2, CAMKV, NKAIN1, CCND2, MYO15A, NR4A3, THBD, LPXN, SLC5A7, GLA, PRLR, CTSG, HSPB1, NFU1, SIX2, HTR1E, SLC30A4, CD200, HERC3,
C1GALT1, B3GAT1, CACNA1C, DLGAP2, RPGRIP1, SDC2, PARD6A, KIR3DL2, GOSR1, POGZ, CNTNAP1, COXFA4, POU2AF1, PAPSS2, GPLD1, KCNH2, JAK2, CLCN6, CNTN5, ATF7, FABP3, IDH3B, CD6, LCN1, MRM3,
C3AR1, PPARGC1A, PFKFB4, HOXB2, FSHB, SLC16A2, CD302, TREM1, CLP1, TIMM10, OR10J1, ASTN2, RNF24, BICC1, VLDLR, BEX4, DEPDC5, RBMY2FP, HHLA1, KL, MGLL, ABCB11, SGSH, PRUNE2, ZNF83,
ARHGAP26, XAB2, HOXA11, RASA1, NR4A1, RHOQ, RLN2, DIP2A, DHX40, HIPK3, DNAH7, CIB2, SGSM2, ZKSCAN5, CRNN, CYP3A43, CYP2A6, MDM4, ZNF614, GNG3, GCC2, SIRT3, SETBP1, PSPC1, CRYGD,
MORC1, RALBP1, CHRNA3, SPHAR, EFNA5, NRL, REPIN1, SYT17, NDUFS3, ZNF571, ZNF137P, ALAS1, P2RY13, TRPC6, SERPINB10, SOX18, ADGRB3, CCL22, SLC16A8, RASL11B, TBL1X, RPL39L, CYB561D2, ZNF611, ZNF132,
TMEM106B, FLJ11710, PAX2, CTSS, NAAA, GNE, ADIPOQ, RRH, HBB, PRKCB, SEMA3D, MMUT, SAMD4A, UCP2, OR1A2, FUZ, MS4A1, ALDH1B1, TNFAIP6, LALBA, INSL4, DTX3, TRIB2, ADGRG3, MEOX1,
CHST4, PDE6G, SEMG1, AP2B1, DGKE, NDUFA3, RSAD2

Set: Ca9-22
A immortal human gingiva-derived cell line cell that has the characteristics: Human gingival carcinoma cell line. Expressing remarkable EGF receptor. HLA-A 2/24. TKG0485(Deposited from Tohoku Univ.). (Cell Line Ontology, CLO_0051380)
